microRNA set: PLGRKT
Species: Homo sapiens
Database: miEAA, miRTarBase mature

microRNAs (29):
- hsa-miR-1-3p
- hsa-miR-105-5p
- hsa-miR-1306-5p
- hsa-miR-199a-5p
- hsa-miR-199b-5p
- hsa-miR-26b-5p
- hsa-miR-3671
- hsa-miR-3682-5p
- hsa-miR-4255
- hsa-miR-4264
- hsa-miR-4277
- hsa-miR-4326
- hsa-miR-4659a-3p
- hsa-miR-4659a-5p
- hsa-miR-4659b-3p
- hsa-miR-4659b-5p
- hsa-miR-4691-5p
- hsa-miR-4712-5p
- hsa-miR-4778-3p
- hsa-miR-4797-3p
- hsa-miR-513b-3p
- hsa-miR-584-3p
- hsa-miR-607
- hsa-miR-6749-3p
- hsa-miR-6792-3p
- hsa-miR-6872-3p
- hsa-miR-6879-3p
- hsa-miR-770-5p
- hsa-miR-7853-5p
